Organism: Homo sapiens
Source: Human Phenotype Ontology gene annotations

Genes with this phenotype in their diseases (2):
- KCNH1 (potassium voltage-gated channel subfamily H member 1): Temple-Baraitser syndrome (ORPHA:420561, occasional)
- KIF22 (kinesin family member 22): spondyloepimetaphyseal dysplasia with multiple dislocations (OMIM:603546)

Phenotype: Delayed phalangeal epiphyseal ossification
Delay in the process of formation and maturation of the epiphysis of one or more phalanx.
Identifier: HP:0006016
Synonyms: Delayed phalangeal epiphyseal bone maturation
Parent terms: is a Delayed epiphyseal ossification
